focal adhesion
Homo sapiens, Harmonizome dataset KEGG Pathways

Small region on the surface of a cell that anchors the cell to the extracellular matrix and that forms a point of termination of actin filaments. (Gene Ontology, GO_0005925)

Link: http://www.genome.jp/kegg/pathway/hsa/hsa04510.html
Set type: pathway
Association: protein-pathway associations from curated pathways
Measurement: association by literature curation

Genes (192):
LAMB2, ERBB2, RAC1, PIK3CA, PARVB, PIK3R1, ITGA2, ITGA5, ACTB, ITGB8, COL1A1, PRKCG, VEGFB, PAK2, THBS3, CDC42, PIP5K1C, MYL11, ITGB6, TLN2, RAC2, VAV1, CRK, RAP1A, PAK3,
COL5A1, FLNA, SHC2, CAV1, PIK3R5, VTN, PDGFC, MYLK2, RELN, ITGA8, ACTN2, MAPK1, RAC3, IBSP, PAK1, ZYX, FLT1, MAPK8, PTEN, FLNB, CCND2, PIK3CB, VCL, ITGB3, TNXB,
PDGFRA, FYN, LAMB4, ITGAV, ITGA1, DOCK1, COL4A2, RHOA, CHAD, COL6A3, BCL2, TNR, ARHGAP5, MAP2K1, COL2A1, IGF1R, ITGA7, VAV2, ELK1, AKT3, ITGA4, VAV3, PIK3R2, COL4A1, HRAS,
SOS2, VWF, PIK3CD, RAPGEF1, THBS2, RAF1, LAMA3, TNN, ITGA3, ACTN4, PPP1CB, PTK2, CTNNB1, PAK4, CAV3, VEGFA, MYL12BP3, ACTN3, ITGB5, JUN, BCAR1, PPP1R12A, LAMA1, COL3A1, EGF,
PAK6, VEGFD, BIRC2, CRKL, COL4A4, DIAPH1, MAPK10, BRAF, MYLK, FLNC, PIK3R3, FN1, PARVG, ACTN1, PDGFB, EGFR, LAMC3, COL6A6, MET, LAMA4, MAPK9, SOS1, PDPK1, MYL5, ITGA2B,
MAPK3, PRKCA, FARP2, CCND1, ROCK2, RAP1B, PPP1CC, SHC4, ACTG1, COL6A2, PDGFA, COL5A2, PDGFRB, ITGB4, HGF, LAMB3, TLN1, CCND3, PPP1CA, ITGB1, SPP1, SHC1, AKT2, LAMC2, CAPN2,
TNC, COL4A6, COL1A2, ROCK1, COL11A2, GSK3B, LAMA5, MYL2, ITGA11, MYL9, ILK, SHC3, KDR, AKT1, THBS1, ITGA9, COL6A1, PARVA, LAMA2, LAMC1, GRB2, ITGA6, PIK3CG, LAMB1, ITGB7,
SRC, IGF1, PAK5, MYL7, VEGFC, COL5A3, PXN, THBS4, PDGFD, PGF, CAV2, COL11A1, ITGA10, BAD, COMP, VASP, BIRC3
